Organism: Homo sapiens
Source: Harmonizome dataset GO Biological Process Annotations 2023
Set type: biological process
Association: gene-biological process associations from curated gene annotations
Measurement: association by literature curation

Genes (10):
TENT4A POLH POLD2 REV3L POLE2 PRIMPOL MAD2L2 POLD3 POLI REV1

Gene set: error-prone translesion synthesis
The conversion of DNA-damage induced single-stranded gaps into large molecular weight DNA after replication by using a specialized DNA polymerase or replication complex to insert a defined nucleotide across the lesion. This process does not remove the replication-blocking lesions and causes an increase in the endogenous mutation level. For example, in E. coli, a low fidelity DNA polymerase, pol V, copies lesions that block replication fork progress. This produces mutations specifically targeted to DNA template damage sites, but it can also produce mutations at undamaged sites. (Gene Ontology, GO_0042276)
Link: http://amigo.geneontology.org/amigo/term/GO_0042276
